Vipera berus berus: curated Gene Ontology annotations
Source: UniProt-GOA
Evidence codes: EXP inferred from experiment

L-amino-acid oxidase activity (molecular function, GO:0001716)
- P0C2D7 (L-amino-acid oxidase): enables, EXP PMID:16574513

L-glutamate oxidase activity (molecular function, GO:0050025)
- P0C2D7: enables, EXP PMID:16574513

L-phenylalaine oxidase activity (molecular function, GO:0106329)
- P0C2D7: enables, EXP PMID:16574513

extracellular region (cellular component, GO:0005576)
- P31854 (Basic phospholipase A2 Pla2Vb): located in, EXP PMID:8499481
- P0C6A7 (Disintegrin VB7B): located in, EXP PMID:12667142
- P0C2D7: located in, EXP PMID:16574513
